GO term: structural molecule activity
Species: Xenopus tropicalis
Database: Gene Ontology annotations
Description: The action of a molecule that contributes to the structural integrity of a complex.
Identifier: GO:0005198
Parent terms: is a molecular_function
Child terms with annotated genes: structural constituent of ribosome (152); structural constituent of cytoskeleton (58); extracellular matrix structural constituent (71); structural constituent of eye lens (76); structural constituent of bone (1); structural constituent of muscle (14); structural constituent of nuclear pore (18); structural constituent of myelin sheath (11); structural constituent of skin epidermis (39); structural constituent of chromatin (106); structural molecule activity conferring elasticity (1); structural constituent of synapse (11); protein complex scaffold activity (14)
Aspect: molecular function
Further genes annotated only to more specific terms: 536
Evidence codes: IBA biological aspect of ancestor; IEA electronic annotation; ISS sequence or structural similarity

Genes annotated directly (2):
- sec13 (SEC13 homolog, nuclear pore and COPII coat complex component): enables, IEA; IBA
- popdc1 (popeye domain cAMP effector 1): enables, ISS

Genes annotated directly: enables, IEA (92):
- bfsp2 (beaded filament structural protein 2)
- cldn1 (claudin 1)
- cldn10 (claudin 10)
- cldn10l (claudin 10 like)
- cldn11 (claudin 11 (oligodendrocyte transmembrane protein))
- cldn14 (claudin 14)
- cldn15 (claudin 15, gene 1)
- cldn15.2 (claudin 15, gene 2)
- cldn16 (claudin 16)
- cldn17 (claudin 17 gene 1)
- cldn17.3 (claudin 17 gene 3)
- cldn18 (claudin 18)
- cldn19 (claudin 19)
- cldn2 (claudin 2)
- cldn22 (claudin 22)
- cldn23 (claudin 23)
- cldn24 (claudin 24)
- cldn3 (claudin 3)
- cldn34 (claudin 34)
- cldn4 (claudin 4)
- cldn5 (claudin 5 (transmembrane protein deleted in velocardiofacial syndrome))
- cldn6 (claudin 6, gene 1)
- cldn6.2 (claudin 6, gene 2)
- cldn7 (claudin 7)
- cldn8 (claudin 8, gene 1)
- cldn8.2 (claudin 8, gene 2)
- cldn8.3 (claudin 8, gene 3)
- cldn8.4 (claudin 8, gene 4)
- clta (clathrin light chain A)
- cltb (clathrin, light chain B)
- cltc (clathrin, heavy chain (Hc))
- cltcl1 (clathrin heavy chain like 1)
- copa (COPI coat complex subunit alpha)
- copb1 (COPI coat complex subunit beta 1)
- copb2 (COPI coat complex subunit beta 2)
- cope (COPI coat complex subunit epsilon)
- copg1 (COPI coat complex subunit gamma 1)
- copg2 (COPI coat complex subunit gamma 2)
- ctnna1 (catenin alpha 1)
- ctnna2 (catenin alpha 2)
- epb41 (erythrocyte membrane protein band 4.1)
- epb41l1 (erythrocyte membrane protein band 4.1-like 1)
- epb41l2 (erythrocyte membrane protein band 4.1-like 2)
- epb41l3 (erythrocyte membrane protein band 4.1-like 3)
- ina (internexin neuronal intermediate filament protein alpha)
- krt12 (keratin 12, gene 1)
- krt12.2 (keratin 12, gene 2)
- krt12.3 (keratin 12, gene 3)
- krt12.4 (Keratin 12, gene 4)
- krt12.5 (keratin 12, gene 5)
- krt12.6 (keratin 12, gene 6)
- krt15 (keratin 15, gene 1)
- krt15.2 (keratin 15, type I gene 2)
- krt17 (keratin 17)
- krt18 (keratin 18, type I, gene 1)
- krt18.2 (keratin 18, gene 2)
- krt18.3 (keratin 18, gene 3)
- krt19 (keratin 19)
- krt20 (keratin 20)
- krt23 (keratin 23)
- krt24 (keratin 24)
- krt34 (keratin 34)
- krt50 (keratin 50)
- krt53 (keratin 53)
- krt54 (keratin 54)
- krt55 (keratin 55)
- krt56 (keratin 56)
- krt57 (keratin 57)
- krt70 (keratin 70)
- krt9 (keratin 9, gene 1)
- krt9.2 (keratin 9, gene 2)
- lad1 (ladinin 1)
- LOC100492957 (claudin-16)
- LOC101731682 (claudin-22)
- LOC105945215 (keratin, type I cytoskeletal 15)
- LOC116407951 (keratin-3, type I cytoskeletal 51 kDa-like)
- myom1 (myomesin 1)
- myom2 (myomesin 2)
- myom3 (myomesin 3)
- neff1 (neuronal intermediate filament family member 1)
- nefm (neurofilament medium chain)
- ouro2 (ouroboros 2)
- prph (peripherin)
- seh1l (SEH1 like nucleoporin)
- snta1 (syntrophin, alpha 1)
- sntb1 (syntrophin, beta 1 (dystrophin-associated protein A1, 59kDa, basic component 1))
- sntb2 (syntrophin, beta 2 (dystrophin-associated protein A1, 59kDa, basic component 2))
- sntg1 (syntrophin gamma 1)
- sntg2 (syntrophin, gamma 2)
- ttn (titin)
- vcl (vinculin)
- vim.2 (vimentin, gene 2)

Genes annotated directly: enables, IBA (14):
eppk1, dst, LOC100495047, vps25, sec31a, evpl, arc, ppl, upk1b, psmd13, macf1, sec31b, lyrm4, psmd11
